Organism: Homo sapiens
Source: Enrichr library COMPARTMENTS Curated 2025
Set type: proteins located in a subcellular compartment
Resource: https://compartments.jensenlab.org/Search

Genes (26):
- B2M (beta-2-microglobulin)
- CALR (calreticulin)
- EMC1 (ER membrane protein complex subunit 1)
- EMC10 (ER membrane protein complex subunit 10)
- EMC2 (ER membrane protein complex subunit 2)
- EMC3 (ER membrane protein complex subunit 3)
- EMC4 (ER membrane protein complex subunit 4)
- EMC6 (ER membrane protein complex subunit 6)
- EMC7 (ER membrane protein complex subunit 7)
- EMC8 (ER membrane protein complex subunit 8)
- EMC9 (ER membrane protein complex subunit 9)
- GPAA1 (glycosylphosphatidylinositol anchor attachment 1)
- HLA-A (major histocompatibility complex, class I, A)
- INSIG1 (insulin induced gene 1)
- INSIG2 (insulin induced gene 2)
- MMGT1 (membrane magnesium transporter 1)
- PDIA3 (protein disulfide isomerase family A member 3)
- PIGK (phosphatidylinositol glycan anchor biosynthesis class K)
- PIGS (phosphatidylinositol glycan anchor biosynthesis class S)
- PIGT (phosphatidylinositol glycan anchor biosynthesis class T)
- PIGU (phosphatidylinositol glycan anchor biosynthesis class U)
- SEC14L2 (SEC14 like lipid binding 2)
- SEC14L3 (SEC14 like lipid binding 3)
- SREBF2 (sterol regulatory element binding transcription factor 2)
- TAPBP (TAP binding protein)
- TAPBPL (TAP binding protein like)

Gene list: INTEGRAL COMPONENT OF ENDOPLASMIC RETICULUM MEMBRANE
